GO term: SRP-dependent cotranslational protein targeting to membrane
Species: Macaca mulatta
Database: Gene Ontology annotations
Description: The targeting of proteins to a membrane that occurs during translation and is dependent upon two key components, the signal-recognition particle (SRP) and the SRP receptor. SRP is a cytosolic particle that transiently binds to the endoplasmic reticulum (ER) signal sequence in a nascent protein, to the large ribosomal unit, and to the SRP receptor in the ER membrane.
Identifier: GO:0006614
Synonyms: SRP-dependent cotranslational membrane targeting; SRP-dependent cotranslational protein-membrane targeting
Parent terms: is a cotranslational protein targeting to membrane; is a protein targeting to ER
Child terms with annotated genes: SRP-dependent cotranslational protein targeting to membrane, translocation (9)
Aspect: biological process
Evidence codes: IBA biological aspect of ancestor; IEA electronic annotation

Genes annotated directly (4):
- SEC63 (SEC63 homolog, protein translocation regulator): involved in, IEA; IBA
- SRP68 (signal recognition particle 68): involved in, IBA; IEA
- SRP72 (signal recognition particle 72): involved in, IEA; IBA
- SRP9 (signal recognition particle 9): involved in, IEA; IBA

Genes annotated directly: involved in, IEA (6):
H9H5Q1, SRP14, SRP19, SRP54, SRPRA, SSR3

Further genes annotated to more specific terms (6):
SEC61A1, SEC61B, SEC61G, TRAM1, TRAM1L1, TRAM2
